Organism: Homo sapiens
Source: Enrichr library Orphanet Augmented 2021
Set type: genes associated with a disease
Resource: http://www.orphadata.org/

Genes (102):
SLCO1A2, CELF5, GRID1, KCNC1, TYRO3, SULT4A1, NOVA2, CLVS2, INSYN1, ABCC8, KCNN1, NEUROD6, CACNG3, NCAN, MPPED1, RIMS4, SRRM4, TTYH1, GALNT17, SRCIN1, GABRA5, GAD2, MAPK4, CACNA1B, GABRD,
MAST1, HECW1, TMEM235, LRRTM1, LAMC3, MAPT, SNCB, TBR1, HTR1A, CNTN2, GABRA1, SNAP25, TMEM151B, SCN3B, NTRK3, JPH3, ASTN1, LRRC4B, CHD5, DPP6, MIR9-1HG, CAMKV, GRM3, KCNQ2, RASGEF1C,
CELF4, PTPN5, SH3GL2, BRSK2, AMER2, GRIN2B, ADCYAP1R1, DPYSL5, SLC12A5, HTR5A, CCKBR, MAPK8IP2, CHRNA4, RBFOX3, IGSF21, VSTM2B, COL20A1, SLC6A1, ANKS1B, SLITRK3, GABRG2, ATP2B3, SLC8A2, CDH22, OPALIN,
ATP1B2, SLC24A2, SLC17A7, CABP1, LINGO1, ZDHHC22, ST8SIA3, ATCAY, EFR3B, HAPLN2, UNC13A, KCNC2, ADGRA1, MYT1L, SLC35F1, MMD2, CRHR1, KIF1A, ELAVL3, DNM1, FAM163B, SCRT1, TMEM179, CACNA1G, SNAP91,
CASKIN1, BSN

Gene set: Occipital pachygyria and polymicrogyria ORPHA:280640
